Phenotype: abnormal cremaster muscle morphology
Species: Mus musculus
Database: Mouse Genome Informatics, Mammalian Phenotype annotations of single-gene genotypes
Description: any structural anomaly of the thin layer of skeletal muscle that envelops the spermatic cord and testis of most male mammals in a series of loops; it is a continuation of the obliquus internus, arising from the inguinal ligament and inserting into the crest of the pubis and into the sheath of the rectus abdominis; it is innervated by the genital branch of the genitofemoral nerve and functions to draw the testis up toward the superficial inguinal ring in response to cold or to stimulation of the nerve; in females it is represented by only a few muscle loops that envelop the round ligament of the uterus
Identifier: MP:0011833
Synonyms: abnormal cremaster morphology
Parent terms: is a abnormal skeletal muscle morphology

Genes whose perturbation gives this phenotype (1):
- Esr1 (estrogen receptor 1 (alpha)): Esr1<tm1Ksk>/Esr1<tm1Ksk> PMID:8723431; Esr1<tm1Ksk>/Esr1<+> PMID:8723431
